Organism: Homo sapiens
Source: KEA3, STRING.bind library
Content: physical partners from STRING

Interacting proteins (109):
- A1BG-AS1 (A1BG antisense RNA 1)
- ACTG1 (actin gamma 1)
- BCL10 (BCL10 immune signaling adaptor)
- BIRC2 (baculoviral IAP repeat containing 2)
- BIRC3 (baculoviral IAP repeat containing 3)
- BIRC6 (baculoviral IAP repeat containing 6)
- BIRC7 (baculoviral IAP repeat containing 7)
- CALM3 (calmodulin 3)
- CARD11 (caspase recruitment domain family member 11)
- CASK (calcium/calmodulin dependent serine protein kinase)
- CASP10 (caspase 10)
- CASP8 (caspase 8)
- CCAR2 (cell cycle and apoptosis regulator 2)
- CD14 (CD14 molecule)
- CD40 (CD40 molecule)
- CDC37 (cell division cycle 37, HSP90 cochaperone)
- CHUK (component of inhibitor of nuclear factor kappa B kinase complex)
- CLTC (clathrin heavy chain)
- COPS7A (COP9 signalosome subunit 7A)
- CSF2 (colony stimulating factor 2)
- CSF2RA (colony stimulating factor 2 receptor subunit alpha)
- CSF2RB (colony stimulating factor 2 receptor subunit beta)
- DIABLO (diablo IAP-binding mitochondrial protein)
- DLG5 (discs large MAGUK scaffold protein 5)
- EPRS1 (glutamyl-prolyl-tRNA synthetase 1)
- ERC1 (ELKS/RAB6-interacting/CAST family member 1)
- FADD (Fas associated via death domain)
- FAF1 (Fas associated factor 1)
- FLNA (filamin A)
- GRID2IP (Grid2 interacting protein)
- HNRNPU (heterogeneous nuclear ribonucleoprotein U)
- HSP90AA1 (heat shock protein 90 alpha family class A member 1)
- HSP90AB1 (heat shock protein 90 alpha family class B member 1)
- HSPA1A (heat shock protein family A (Hsp70) member 1A)
- HSPA1L (heat shock protein family A (Hsp70) member 1 like)
- HSPA5 (heat shock protein family A (Hsp70) member 5)
- HSPA8 (heat shock protein family A (Hsp70) member 8)
- HSPA9 (heat shock protein family A (Hsp70) member 9)
- HTRA2 (HtrA serine peptidase 2)
- IFIH1 (interferon induced with helicase C domain 1)
- IGDCC3 (immunoglobulin superfamily DCC subclass member 3)
- IKBKG (inhibitor of nuclear factor kappa B kinase regulatory subunit gamma)
- IQGAP1 (IQ motif containing GTPase activating protein 1)
- IRAK1 (interleukin 1 receptor associated kinase 1)
- IRF3 (interferon regulatory factor 3)
- IRF6 (interferon regulatory factor 6)
- IRF7 (interferon regulatory factor 7)
- KEAP1 (kelch like ECH associated protein 1)
- LATS2 (large tumor suppressor kinase 2)
- LNX1 (ligand of numb-protein X 1)
- LY96 (lymphocyte antigen 96)
- LYZ (lysozyme)
- MAGI3 (membrane associated guanylate kinase, WW and PDZ domain containing 3)
- MALT1 (MALT1 paracaspase)
- MAP3K1 (mitogen-activated protein kinase kinase kinase 1)
- MAP3K14 (mitogen-activated protein kinase kinase kinase 14)
- MAP3K3 (mitogen-activated protein kinase kinase kinase 3)
- MAP3K7 (mitogen-activated protein kinase kinase kinase 7)
- MAVS (mitochondrial antiviral signaling protein)
- MIB1 (MIB E3 ubiquitin protein ligase 1)
- MIB2 (MIB E3 ubiquitin protein ligase 2)
- MYH10 (myosin heavy chain 10)
- NFKB1 (nuclear factor kappa B subunit 1)
- NFKB2 (nuclear factor kappa B subunit 2)
- NFKBIA (NFKB inhibitor alpha)
- NFKBIB (NFKB inhibitor beta)
- NGF (nerve growth factor)
- NGFR (nerve growth factor receptor)
- PARP1 (poly(ADP-ribose) polymerase 1)
- PATJ (PATJ crumbs cell polarity complex component)
- PDZD2 (PDZ domain containing 2)
- PHLPP2 (PH domain and leucine rich repeat protein phosphatase 2)
- PRKCA (protein kinase C alpha)
- PYCARD (PYD and CARD domain containing)
- PYDC1 (pyrin domain containing 1)
- RACK1 (receptor for activated C kinase 1)
- RBCK1 (RANBP2-type and C3HC4-type zinc finger containing 1)
- RIGI (RNA sensor RIG-I)
- RIPK1 (receptor interacting serine/threonine kinase 1)
- RNF135 (ring finger protein 135)
- RNF31 (ring finger protein 31)
- SGK3 (serum/glucocorticoid regulated kinase family member 3)
- SHARPIN (SHANK associated RH domain interactor)
- SQSTM1 (sequestosome 1)
- TICAM1 (TIR domain containing adaptor molecule 1)
- TICAM2 (TIR domain containing adaptor molecule 2)
- TIMM50 (translocase of inner mitochondrial membrane 50)
- TLR3 (toll like receptor 3)
- TLR4 (toll like receptor 4)
- TNF (tumor necrosis factor)
- TNFAIP3 (TNF alpha induced protein 3)
- TNFRSF1A (TNF receptor superfamily member 1A)
- TRADD (TNFRSF1A associated via death domain)
- TRAF1 (TNF receptor associated factor 1)
- TRAF2 (TNF receptor associated factor 2)
- TRAF3 (TNF receptor associated factor 3)
- TRAF5 (TNF receptor associated factor 5)
- TRAF6 (TNF receptor associated factor 6)
- TRAPPC9 (trafficking protein particle complex subunit 9)
- TRIM25 (tripartite motif containing 25)
- TRIM40 (tripartite motif containing 40)
- TSC1 (TSC complex subunit 1)
- TSC2 (TSC complex subunit 2)
- TUBA3C (tubulin alpha 3c)
- TUBB (tubulin beta class I)
- TUBB2B (tubulin beta 2B class IIb)
- TUBB4A (tubulin beta 4A class IVa)
- WDR64 (WD repeat domain 64)
- XIAP (X-linked inhibitor of apoptosis)

Kinase: IKBKB (inhibitor of nuclear factor kappa B kinase subunit beta)
